tRNA dihydrouridine synthesis
Danio rerio, Gene Ontology annotations

The process whereby a uridine in a transfer RNA is converted to dihydrouridine.

Identifier: GO:0002943
Parent terms: is a tRNA modification
Aspect: biological process
Evidence codes: IEA electronic annotation

Genes annotated directly: involved in, IEA (4):
- dus1l (dihydrouridine synthase 1 like)
- dus2 (dihydrouridine synthase 2)
- dus3l (dihydrouridine synthase 3 like)
- dus4l (dihydrouridine synthase 4 like)
